# MFN2

Organism: Homo sapiens
Source: miEAA, miRTarBase mature

microRNAs (33):
hsa-miR-1-3p, hsa-miR-106a-5p, hsa-miR-106b-5p, hsa-miR-1199-5p, hsa-miR-1260b, hsa-miR-16-5p, hsa-miR-17-5p, hsa-miR-193b-3p, hsa-miR-195-3p, hsa-miR-218-5p, hsa-miR-221-3p, hsa-miR-2276-5p, hsa-miR-3156-3p, hsa-miR-34a-5p, hsa-miR-3619-5p, hsa-miR-3921, hsa-miR-4301, hsa-miR-4303, hsa-miR-4653-5p, hsa-miR-4691-5p, hsa-miR-483-3p, hsa-miR-484, hsa-miR-532-3p, hsa-miR-610, hsa-miR-6751-3p,
hsa-miR-6792-3p, hsa-miR-6795-3p, hsa-miR-6826-3p, hsa-miR-6887-3p, hsa-miR-761, hsa-miR-92a-3p, hsa-miR-93-5p, hsa-miR-99b-5p
